microRNA set: NONMMUG011253
Species: Mus musculus
Database: miEAA, NPInter precursor

microRNAs (5):
- mmu-mir-222
- mmu-mir-23a
- mmu-mir-23b
- mmu-mir-27a
- mmu-mir-27b
